# cell cycle phase transition (GO:0044770)

Organism: Mus musculus
Source: miEAA, GO Annotations indirect mature

microRNAs (3):
mmu-miR-17-5p, mmu-miR-26a-5p, mmu-miR-34b-5p
